# Do not Eat mexc2x9d Signal: Viable Cells Inhibits Phagocytosis

Organism: Homo sapiens
Source: Enrichr library Elsevier Pathway Collection
Set type: genes taking part in a curated pathway
Resource: http://www.transgene.ru/disease-pathways/

Genes (9):
- PTPN11 (protein tyrosine phosphatase non-receptor type 11)
- CD47 (CD47 molecule)
- PTPN6 (protein tyrosine phosphatase non-receptor type 6)
- RAC1 (Rac family small GTPase 1)
- RHOA (ras homolog family member A)
- PECAM1 (platelet and endothelial cell adhesion molecule 1)
- VAV1 (vav guanine nucleotide exchange factor 1)
- SIRPA (signal regulatory protein alpha)
- LCP2 (lymphocyte cytosolic protein 2)
